Compound: Beta-naphthylacetic acids derivative 1
Species: Homo sapiens
Database: Probes & Drugs

Targets (4):
- AKR1C1 (aldo-keto reductase family 1 member C1): biochemical pActivity 4.3
- PTGS1 (prostaglandin-endoperoxide synthase 1): biochemical pActivity 4.0
- AKR1C3 (aldo-keto reductase family 1 member C3): biochemical pActivity 6.94
- AKR1C2 (aldo-keto reductase family 1 member C2): biochemical pActivity 5.04
